ZNF227 (zinc finger protein 227)
Homo sapiens, ChEA3 tissue library, lymphatic

Content: genes co-expressed with the factor in samples of this tissue

Co-expressed genes (300):
ZNF654, UBR2, TRAPPC11, USP37, ZNF136, RBM41, ZNF852, ZNF234, ZNF226, CTR9, VPS33A, CRLF3, ZKSCAN4, DYM, SCAPER, ATF7IP, KDM4C, NUP160, ZNF880, SNIP1, AC013264.1, TRIM34, DCLRE1C, COG2, FBXO38,
TCEANC, XRN1, ZNF45, DDX6, AQR, LNPEP, ZNF518B, MAT2B, ACTR8, HIF1AN, TDP1, ZNF836, ZSCAN29, TBCK, NCOA3, TCEANC2, ANKRD44, CNTRL, ZNF501, TRAF6, ZNF624, GVINP1, AP3B1, INTS4, CENPC,
R3HCC1L, NUP88, PIK3CG, ZNF549, MSANTD4, AFG2A, DOCK2, ZNF606, PAPOLG, NEK4, TMEM131L, PARP11, ZNF141, RLF, SP4, AC096949.1, ZNF143, ZNF225, NEMF, SAMD9, NIPAL3, CTDSPL2, FIP1L1, ZNF346, TUT4,
ZCCHC4, MYNN, GPATCH11, RESF1, UBR1, MSH3, ZNF586, VTI1A, ZNF221, SLC38A1, ZNF737, PHIP, THRAP3, HYLS1, ATAD2B, ZKSCAN8, ZNF430, CEP135, DPP8, ZNF236, FUBP1, UBXN2B, SBNO1, SUPT20H, RBL1,
ZNF253, TRPM7, NPAT, ADAM1B, WDR48, MORC3, ZNF184, RAB8B, TAMM41, DOCK11, CTD-2561J22.2, NFYA, TOGARAM1, ZNF292, ZNF33A, NME6, ZNF155, ZNF671, MTBP, NEMP2, TMEM156, ACTR3, PHF3, ECD, HEATR5B,
RTTN, DEPDC5, MED23, SETX, CYFIP2, ZNF182, ZNF92, ZNF443, ZNF33B, MIS18BP1, ZNF567, ZNF407, RP11-449H3.3, DOCK10, VCPIP1, NCKAP1L, RFX3, EMSY, ARHGDIB, ZNF879, SPICE1, RASA2, HPS3, ELP4, ZNF420,
PDS5B, ARHGEF6, STAG1, PPIP5K2, ZNF543, IL16, EEF1B2P1, RNFT1, GPALPP1, JARID2, ZNF484, PRIM1, KDM5A, FANCF, SLTM, TASL, CMTR2, SYNRG, PDIK1L, ZNF100, TRAF3IP2, SCLT1, ANKRD12, ATRX, ARID2,
GIN1, ALG11, ZNF790, HELZ, GIT2, TTF2, ZNF594, RNF34, ZNF721, CHD2, SART3, ESCO1, EFCAB3, ZNF461, ZFP3, ZNF85, DOCK8, CEP295, SP100, CCDC7, RNF111, USP47, RSBN1, ZBTB11, CYB5R4,
MED1, MATR3, ZFP14, RBAK, FAM217B, TRAF3IP3, SENP1, ZNF451, DENND4A, SCAF11, RABEP1, G3BP1, CENPL, INPP5D, UTY, KATNA1, ZNF317, UBA6, ZNF2, POLH, ZNF350, NCOR1, ZNF460, TBK1, PCM1,
ZSCAN25, CNOT1, TRANK1, ZNF530, CHD9, ZNF35, ZNF619, NDE1, ZNF441, ZBTB6, WDR20, LATS1, MED17, GNL3L, RFT1, INTS2, CPSF6, ODCP, ZNF257, CRACR2A, DMTF1, ZNF776, ZNF644, PSD4, MAPRE2,
PHF8, PRPF38A, ZNF24, SRBD1, ZSCAN16, STK17B, KAT7, ZFC3H1, ZNF726, RAB39B, GPR174, ZNF197, ZNF526, FNDC9, ZFP30, ZNF699, SRCAP, RBM12, TP53, KLHL28, USP38, NIPBL, MMS22L, ASB7, BRD10,
ZNF134, SLC35G6, RP11-10L12.2, MLH1, ARHGAP30, SLC4A1AP, MTCO3P11, SLF2, ZNF708, TLR6, PTPRC, RP11-484D2.3, KLF12, GMEB1, TYW1, HUS1, FLACC1, THAP5, THOC5, PIGF, ZNF782, CHD8, AP5M1, FAABTP, ZSCAN22
